# histone H3T3 kinase activity

Organism: Saccharomyces cerevisiae S288C
Source: Gene Ontology annotations
Aspect: molecular function
Evidence codes: IBA biological aspect of ancestor

Catalysis of the reaction: histone H3-threonine (position 3) + ATP = histone H3-phosphothreonine (position 3) + ADP. This reaction is the addition of a phosphate group to the threonine residue at position 3 of histone H3.

Genes annotated directly (2):
- ALK1 (protein kinase ALK1): enables, IBA
- ALK2 (protein kinase ALK2): enables, IBA

Identifier: GO:0072354
Synonyms: histone H3-T3 kinase activity; histone kinase activity (H3-T3 specific); histone threonine kinase activity (H3-T3 specific); histone-threonine kinase activity (H3-T3 specific)
Parent terms: is a protein serine/threonine kinase activity; is a histone H3 kinase activity
